INSRR (insulin receptor related receptor)
Homo sapiens, KEA3, mentha library

Content: binding partners from mentha

Interacting proteins (5):
CTDSP2, HSP90AA1, HSP90AB1, INSR, STYX
